# ESX1 human tf ARCHS4 coexpression

Organism: Homo sapiens
Source: Enrichr library ARCHS4 TFs Coexp
Set type: genes whose expression correlates most with the named gene across public RNA-seq samples
Resource: http://amp.pharm.mssm.edu/archs4

Genes (299):
MED11 RP11-212F11.1 PAGR1 CHST2 RP11-983G14.3 CISD1 ZNF561 SRSF4 RP11-6J24.3 CCDC102A SLC30A3 FOXD1 UBTFL9 RP11-49K24.5 PIN4 MRPL9 SLC25A31 ATF3 MRPS24 PPIL1 CNPY4 HSPA1A DVL2 AC020983.5 CTD-2161E19.1
CCDC89 RPS2P55 USE1 LYPLAL1 TKTL1 AP000350.10 ANHX MPC1 C20orf202 ZCCHC9 TMA16 MRPL52 CEACAM19 AC105339.1 MTCO3P22 RP11-84O12.2 SNRPA1 GADD45GIP1 PSTK VMA12 ZNF703 RPL36A TSG101 SUB1P1 CZIB
BPIFA2 TMEM106B PPP2R3B RP11-252I14.1 FOXS1 MRPL18 RPS2P7 MAGOH2P DNAJC14 TSPYL6 TOB2 SIX1 RP11-516A11.1 PIWIL2 SH2D6 AC093642.5 RASL11A DNAJC2 NAA11 RPS4XP2 FKTN MT-ND1 AC104389.1 HEBP2 MRPL38
SCNM1 RP1-203P18.1 TIMM9 MISO1 POLR2F RP3-337H4.6 DUSP14 SLC5A2 RIOX2 HSPE1 NDUFV3 PGP AC012358.4 TOMM6 TRIP6 SNRPCP6 C11orf24 MAGEA11 FCSK TSPY2 RPL36A-HNRNPH2 SLC9A7P1 TMEM145 RP11-691N7.6 METTL8
RP11-92K2.2 EBNA1BP2 GLRX3 AC104389.2 HMX1 AC109486.1 CDKN2C HSPBP1 RP11-215P8.1 SNAP29 LUZP4 RP11-475C16.1 ODAD2 CHCHD1 GEMIN6 ARID3C ANP32BP1 PPP1R35 RP11-305B6.1 RPS10P5 RPL13AP2 FOXF1 TRIP13 CCDC59 ZNF503
FAM162B CSE1L UQCC2 RPL35P1 SPAAR EMG1 LDHC PSMA8 AC005752.10 FOXL1 TBX6 RP11-727A23.1 SDHB DCAF4L2 MCEE APOBEC3F C1orf35 DHX57 TIAM2 DUSP7 ELSPBP1 CTD-2550O8.5 NT5C3AP1 RP11-621K7.1 CERS1
CTD-2568A17.1 IL34 RP11-457M11.6 TUSC2 RP11-134F2.7 RP11-564D11.3 YY2 CCL2 MED10 DNAAF8 PGAM1P9 SUMO1P4 NUTM1 RPS6P20 SEC14L4 CCDC83 ZNF408 HEY1 TP53RK KIF20A CNPY2 SAPCD2 CDK9 HOXD10 AC073464.11
MRPL57 HNRNPA3P6 DAZL PPIL4 RPS10P28 ADORA2B SLC9A1 RABIF NAA10 TMEM186 FKBPL NUDCD1 ARPC5L NKX2-5 RP11-512F24.1 WDR53 SUMO2P19 RPL36AP26 RPS8 PSMG1 DCAF12L1 HSCB CCDC97 C1orf52 UBE2D2
RPL37A RPL17-C18orf32 TUSC1 FRG1KP ATP5IF1 RPSAP53 MRPL36 RP11-483K5.2 LA16C-431H6.6 SACK1D RP9 BTBD19 ANXA2P3 ZSWIM2 LAMC3 AC008686.1 MND1 UTP23 BP-2171C21.4 DDX4 EID2 RP11-864N7.2 TWIST1 RP11-586D19.1 MPV17L2
AC145212.1 RANBP1 CCDC3 FOXF2 MT-ATP8 CTU2 TAF12 AC090498.1 PLD2 SAAL1 DCAF8L2 TCEAL7 HMGB1P26 RPL23AP18 DNAJC25-GNG10 SNAI2 BRD1 RP11-7D5.2 KLF11 FBXO45 NACA2 KLHL8 BANF2 NAA38 ZNF576
AVEN MALSU1 SEMA5A GALNTL6 BPHL RP11-390M11.1 XPA UQCRH TXLNG HLA-DQB2 RPS8P10 HNRNPA1P51 NLRP8 FOXC2 DDX19A TOMM40 RP11-290O12.1 CFAP20DC UQCC6 REXO1L8P LIPT2 PHLDA2 DCAF16 AC024592.12 CTD-2021A8.2
NACA COL9A1 RYK SAP30 FUT8 NOC4L ZNF726 RP11-347J14.4 WDR87 DCAF4L1 NOL7 COPS7B ITIH5 RPL31P63 RP11-333E13.4 KMT5AP1 DCTPP1 ZC4H2 CMSS1 KIF14 CLPP RHBDL2 TEAD3 CENPS
